LAMP1 (Homo sapiens): relations recorded in curated interaction databases

LAMP1 interacts with ABCC1 (BioGRID) [PMID 34079125]; ABCC5 (BioGRID) [PMID 34079125]; ABI1 (IntAct/BioGRID) [PMID 29568061]; ABI2 (IntAct/BioGRID) [PMID 29568061]; ACBD3 (IntAct/BioGRID) [PMID 29568061, 34079125]; ACP2 (BioGRID) [PMID 35271311]; ACSL3 (IntAct/BioGRID) [PMID 29568061, 34079125]; ADAM10 (IntAct/BioGRID) [PMID 29568061]; ADCY9 (BioGRID) [PMID 34079125]; ADD1 (IntAct/BioGRID) [PMID 29568061, 34079125]; ADD2 (IntAct/BioGRID) [PMID 29568061, 34079125]; ADD3 (IntAct/BioGRID) [PMID 29568061, 34079125]; ADGRL2 (BioGRID) [PMID 34079125]; AGAP3 (BioGRID) [PMID 34079125]; AHNAK2 (BioGRID) [PMID 34079125]; AHSG (IntAct/BioGRID) [PMID 29568061]; AIM2 (IntAct) [PMID 22286270]; AIP (BioGRID) [PMID 22863883]; AKAP12 (IntAct/BioGRID) [PMID 29568061, 34079125]; AKAP5 (BioGRID) [PMID 34079125]; AKT2 (BioGRID) [PMID 34079125]; ALDH3A2 (IntAct/BioGRID) [PMID 29568061, 34079125]; ALG2 (BioGRID) [PMID 16004603]; ALG5 (BioGRID) [PMID 34079125]; AMIGO2 (IntAct/BioGRID) [PMID 29568061].
LAMP1 interacts with ANAPC7 (IntAct/BioGRID) [PMID 28514442]; ANKLE2 (IntAct/BioGRID) [PMID 29568061]; AP1M1 (HPRD) [PMID 7569928]; AP2A1 (BioGRID) [PMID 34079125]; AP2A2 (BioGRID) [PMID 34079125]; AP2B1 (BioGRID) [PMID 34079125]; AP2M1 (BioGRID/HPRD) [PMID 7569928, 34079125]; AP3B1 (IntAct/BioGRID) [PMID 29568061]; AP3D1 (IntAct/BioGRID/HPRD) [PMID 9482728, 29568061]; AP3M1 (HPRD) [PMID 9482728]; APBB2 (IntAct/BioGRID) [PMID 29568061]; APP (IntAct) [PMID 20646067]; APPL1 (IntAct/BioGRID) [PMID 29568061]; APPL2 (IntAct/BioGRID) [PMID 29568061]; ARF6 (BioGRID) [PMID 34079125]; ARFGAP1 (BioGRID) [PMID 35271311]; ARHGAP1 (IntAct/BioGRID) [PMID 29568061, 34079125]; ARHGAP21 (BioGRID) [PMID 34079125]; ARHGAP24 (BioGRID) [PMID 36168627]; ARL13B (IntAct/BioGRID) [PMID 29568061, 34079125]; ARL8A (BioGRID) [PMID 35271311]; ARL8B (BioGRID) [PMID 35271311]; ARPC1B (BioGRID) [PMID 36380368]; ASTN1 (IntAct/BioGRID) [PMID 29568061]; ATP13A1 (BioGRID) [PMID 34079125].
LAMP1 interacts with ATP13A2 (BioGRID) [PMID 22768177]; ATP13A3 (BioGRID) [PMID 34079125]; ATP1A1 (BioGRID) [PMID 34079125]; ATP1B3 (IntAct/BioGRID) [PMID 29568061, 34079125]; ATP2B1 (IntAct/BioGRID) [PMID 29568061, 34079125]; ATP6AP2 (IntAct/BioGRID) [PMID 29568061, 34079125]; ATP6V0D1 (BioGRID) [PMID 35271311]; ATP6V1A (IntAct) [PMID 21674799]; ATP6V1B1 (BioGRID) [PMID 21674799]; ATP6V1F (IntAct/BioGRID) [PMID 29568061, 34079125]; ATP6V1G2-DDX39B (BioGRID) [PMID 35271311]; ATP7A (BioGRID) [PMID 34079125]; AUP1 (BioGRID) [PMID 34079125]; BAIAP2 (IntAct/BioGRID) [PMID 29568061, 34079125]; BAIAP2L1 (IntAct/BioGRID) [PMID 29568061, 34079125]; BASP1 (IntAct/BioGRID) [PMID 29568061, 34079125]; BCAP31 (BioGRID) [PMID 31588230]; BET1L (BioGRID) [PMID 34079125]; BNIP1 (BioGRID) [PMID 35271311]; BSG (IntAct/BioGRID) [PMID 29568061, 34079125]; C2CD4C (BioGRID) [PMID 34079125]; C4A (IntAct/BioGRID) [PMID 28514442, 33961781]; CAMLG (BioGRID) [PMID 34079125]; CANT1 (BioGRID) [PMID 34079125]; CANX (BioGRID) [PMID 35271311].
LAMP1 interacts with CAPN7 (IntAct) [PMID 24953135]; CASK (IntAct/BioGRID) [PMID 29568061, 34079125]; CAV1 (IntAct/BioGRID) [PMID 29568061, 34079125]; CAVIN1 (IntAct/BioGRID) [PMID 29568061, 34079125]; CCDC115 (IntAct/BioGRID) [PMID 29568061, 34079125]; CCDC47 (IntAct/BioGRID) [PMID 29568061, 34079125]; CCDC8 (BioGRID) [PMID 34079125]; CCDC88A (BioGRID) [PMID 34079125]; CCM2 (BioGRID) [PMID 34079125]; CD44 (IntAct/BioGRID) [PMID 29568061]; CD99 (BioGRID) [PMID 34079125]; CDC42 (IntAct/BioGRID) [PMID 29568061]; CDC42BPA (BioGRID) [PMID 34079125]; CDC42EP1 (IntAct/BioGRID) [PMID 29568061, 34079125]; CDC42EP4 (IntAct/BioGRID) [PMID 29568061, 34079125]; CDCA3 (IntAct/BioGRID) [PMID 29568061, 34079125]; CDH2 (IntAct/BioGRID) [PMID 29568061]; CDK16 (BioGRID) [PMID 34079125]; CDK5RAP3 (IntAct/BioGRID) [PMID 29568061]; CDK7 (BioGRID) [PMID 36042349]; CDKAL1 (IntAct/BioGRID) [PMID 29568061, 34079125]; CDKL5 (BioGRID) [PMID 34079125]; CEMIP2 (IntAct/BioGRID) [PMID 29568061]; CFLAR (BioGRID) [PMID 29374180]; CFTR (IntAct/BioGRID) [PMID 26618866].
LAMP1 interacts with CHMP2B (BioGRID) [PMID 34079125]; CHP1 (IntAct/BioGRID) [PMID 29568061]; CIP2A (BioGRID) [PMID 35271311]; CISD2 (BioGRID) [PMID 34079125]; CKAP4 (IntAct/BioGRID) [PMID 29568061, 34079125]; CLASP1 (BioGRID) [PMID 35271311]; CLCC1 (IntAct/BioGRID) [PMID 29568061, 34079125]; CLCN7 (BioGRID) [PMID 34079125]; CLEC4D (BioGRID) [PMID 34709727]; CLEC4E (BioGRID) [PMID 34709727]; CLINT1 (IntAct/BioGRID) [PMID 29568061]; CLNS1A (BioGRID) [PMID 34079125]; CNNM3 (IntAct/BioGRID) [PMID 29568061, 34079125]; CNP (IntAct/BioGRID) [PMID 29568061, 34079125]; CPD (IntAct/BioGRID) [PMID 29568061, 34079125]; CPNE8 (IntAct/BioGRID) [PMID 29568061, 34079125]; CRYAB (IntAct/BioGRID) [PMID 29568061]; CSNK1A1 (BioGRID) [PMID 34079125]; CSNK1G3 (BioGRID) [PMID 34079125]; CSPG4 (IntAct/BioGRID) [PMID 29568061]; CTNNA1 (IntAct/BioGRID) [PMID 29568061]; CTNNB1 (IntAct/BioGRID) [PMID 29568061]; CTNND1 (IntAct/BioGRID) [PMID 29568061, 34079125]; CTSD (BioGRID) [PMID 28199306]; CUL4A (BioGRID) [PMID 36688959].
LAMP1 interacts with CUX1 (IntAct/BioGRID) [PMID 28514442, 33961781]; CXADR (BioGRID) [PMID 34079125]; CYFIP1 (BioGRID) [PMID 34079125]; CYFIP2 (IntAct/BioGRID) [PMID 29568061]; DAG1 (IntAct/BioGRID) [PMID 29568061, 34079125]; DCD (BioGRID) [PMID 35271311]; DCTN5 (BioGRID) [PMID 35271311]; DDOST (IntAct/BioGRID) [PMID 29568061]; DDRGK1 (IntAct/BioGRID) [PMID 29568061, 34079125]; DENND4C (IntAct/BioGRID) [PMID 29568061, 34079125]; DENND6A (BioGRID) [PMID 34079125]; DEPDC1B (IntAct/BioGRID) [PMID 29568061, 34079125]; DEPDC5 (BioGRID) [PMID 28199306]; DISC1 (IntAct/BioGRID) [PMID 29961565]; DLG1 (IntAct/BioGRID) [PMID 29568061, 34079125]; DNAJB11 (IntAct/BioGRID) [PMID 29568061]; DNAJC16 (IntAct/BioGRID) [PMID 29568061]; DNAJC3 (IntAct/BioGRID) [PMID 29568061]; DNAJC8 (BioGRID) [PMID 35271311]; DNM3 (IntAct/BioGRID) [PMID 28514442, 33961781]; DPP4 (BioGRID) [PMID 34709727]; DRAM2 (BioGRID) [PMID 35271311]; DSC2 (IntAct/BioGRID) [PMID 29568061, 34079125]; DSC3 (IntAct/BioGRID) [PMID 29568061]; DSG2 (IntAct/BioGRID) [PMID 29568061, 34079125].
LAMP1 interacts with DST (IntAct/BioGRID) [PMID 29568061, 34079125]; ECE1 (IntAct/BioGRID) [PMID 29568061]; EDEM1 (BioGRID) [PMID 32423001]; EFNB1 (BioGRID) [PMID 34079125]; EFNB2 (BioGRID) [PMID 34079125]; EFR3A (BioGRID) [PMID 34079125]; EFR3B (BioGRID) [PMID 34079125]; EGFR (IntAct/BioGRID) [PMID 21510942, 24597955, 28986450]; EHBP1 (IntAct/BioGRID) [PMID 29568061]; EHD1 (IntAct/BioGRID) [PMID 29568061, 34079125]; EHD4 (BioGRID) [PMID 34079125]; ELAVL1 (BioGRID) [PMID 19322201]; ELP6 (IntAct/BioGRID) [PMID 28514442]; EMC1 (IntAct/BioGRID) [PMID 29568061]; EMC2 (IntAct/BioGRID) [PMID 29568061]; EMC4 (IntAct/BioGRID) [PMID 29568061]; EMC7 (IntAct/BioGRID) [PMID 29568061]; EMD (IntAct/BioGRID) [PMID 29568061, 34079125]; ENPP4 (BioGRID) [PMID 35271311]; EPAS1 (BioGRID) [PMID 24998849]; EPB41 (BioGRID) [PMID 34079125]; EPB41L1 (IntAct/BioGRID) [PMID 29568061]; EPB41L2 (BioGRID) [PMID 34079125]; EPB41L5 (BioGRID) [PMID 34079125]; EPHA2 (IntAct/BioGRID) [PMID 29568061, 34079125].
LAMP1 interacts with EPHA4 (BioGRID) [PMID 34079125]; EPHA7 (BioGRID) [PMID 34079125]; EPN1 (BioGRID) [PMID 35271311]; EPN2 (IntAct/BioGRID) [PMID 29568061]; ERBIN (IntAct/BioGRID) [PMID 29568061]; ESYT1 (IntAct/BioGRID) [PMID 29568061, 34079125]; ESYT2 (BioGRID) [PMID 34079125]; EWSR1 (BioGRID) [PMID 24999758]; EZH2 (BioGRID) [PMID 36517590]; FAM131B (BioGRID) [PMID 29568061, 34079125]; FAM135A (IntAct/BioGRID) [PMID 29568061, 34079125]; FAM3C (IntAct/BioGRID) [PMID 28514442, 33961781]; FAM83B (BioGRID) [PMID 34079125]; FAM91A1 (IntAct/BioGRID) [PMID 29568061, 34079125]; FBXO27 (BioGRID) [PMID 28743755]; FBXO32 (BioGRID) [PMID 29142217]; FBXO6 (BioGRID) [PMID 22268729, 32409323]; FCHO2 (IntAct/BioGRID) [PMID 29568061, 34079125]; FERMT1 (IntAct/BioGRID) [PMID 29568061]; FERMT2 (IntAct/BioGRID) [PMID 29568061, 34079125]; FKBP10 (IntAct/BioGRID) [PMID 29568061]; FLOT2 (IntAct/BioGRID) [PMID 29568061, 34079125]; FLVCR1 (BioGRID) [PMID 34079125]; FMN2 (BioGRID) [PMID 34079125]; FNDC3A (IntAct/BioGRID) [PMID 29568061].
LAMP1 interacts with FTSJ1 (BioGRID) [PMID 34079125]; FZD2 (IntAct/BioGRID) [PMID 28514442, 33961781]; FZD7 (IntAct/BioGRID) [PMID 28514442, 33961781]; GBA1 (IntAct) [PMID 20148966]; GJA1 (IntAct/BioGRID) [PMID 29568061, 34079125]; GLA (IntAct/BioGRID) [PMID 29568061]; GNB1 (BioGRID) [PMID 35271311]; GOLGA3 (IntAct/BioGRID) [PMID 29568061, 34079125]; GOLGB1 (IntAct/BioGRID) [PMID 29568061, 34079125]; GOPC (IntAct/BioGRID) [PMID 29568061, 34079125]; GORASP2 (IntAct/BioGRID) [PMID 29568061, 34079125, 35271311]; GPAT3 (BioGRID) [PMID 34079125]; GPAT4 (BioGRID) [PMID 34079125]; GPR137 (BioGRID) [PMID 35271311]; GPRIN1 (IntAct/BioGRID) [PMID 29568061]; GPRIN3 (BioGRID) [PMID 34079125]; GRPEL1 (IntAct/BioGRID) [PMID 29568061]; H2AX (BioGRID) [PMID 34079125]; HACD3 (BioGRID) [PMID 34079125]; HAX1 (IntAct/BioGRID) [PMID 29568061]; HDAC2 (BioGRID) [PMID 30737378]; HDLBP (BioGRID) [PMID 36244648]; HEXB (BioGRID) [PMID 35271311]; HGS (IntAct/BioGRID) [PMID 29568061]; HLA-A (IntAct/BioGRID) [PMID 29568061, 34079125].
LAMP1 interacts with HLA-C (IntAct/BioGRID) [PMID 29568061, 34079125]; HMGCR (BioGRID) [PMID 34079125]; HMOX2 (BioGRID) [PMID 34079125]; HNRNPA1 (BioGRID) [PMID 25324306]; HNRNPH1 (BioGRID) [PMID 26760575]; HSD17B10 (BioGRID) [PMID 22863883]; HSPA12A (BioGRID) [PMID 34079125]; HSPA1A (BioGRID) [PMID 32687490]; HSPA1B (BioGRID) [PMID 32687490]; HSPA5 (IntAct/BioGRID) [PMID 29568061]; HSPA7 (BioGRID) [PMID 32687490]; HSPA8 (BioGRID) [PMID 32687490]; HYOU1 (IntAct/BioGRID) [PMID 29568061]; IGF1R (BioGRID) [PMID 18286479]; IGF2R (IntAct/BioGRID) [PMID 29568061]; ILF2 (BioGRID) [PMID 22939629]; ILF3 (BioGRID) [PMID 22939629]; ILK (BioGRID) [PMID 36736316]; IMMT (BioGRID) [PMID 34079125]; INPP5F (BioGRID) [PMID 34079125]; IQGAP1 (BioGRID) [PMID 34079125]; IRS4 (IntAct/BioGRID) [PMID 29568061, 34079125]; ITFG2 (BioGRID) [PMID 28199306]; ITGA2 (IntAct/BioGRID) [PMID 29568061, 34079125]; ITGA3 (IntAct/BioGRID) [PMID 29568061].
LAMP1 interacts with ITGA5 (IntAct/BioGRID) [PMID 29568061, 34079125]; ITGA6 (IntAct/BioGRID) [PMID 29568061, 34079125]; ITGAV (IntAct/BioGRID) [PMID 29568061]; ITGB1 (IntAct/BioGRID) [PMID 29568061, 34079125]; ITM2B (BioGRID) [PMID 34079125]; ITSN2 (IntAct/BioGRID) [PMID 29568061]; JPH1 (IntAct/BioGRID) [PMID 29568061, 34079125]; JUP (BioGRID) [PMID 34079125]; KCNB2 (IntAct/BioGRID) [PMID 29568061, 34079125]; KIAA0319L (IntAct/BioGRID) [PMID 29568061]; KIDINS220 (IntAct/BioGRID) [PMID 29568061, 34079125]; KIRREL1 (BioGRID) [PMID 34079125]; KPTN (BioGRID) [PMID 28199306]; KTN1 (IntAct/BioGRID) [PMID 29568061, 34079125]; LAMP2 (BioGRID) [PMID 28199306]; LAMTOR1 (DIP/BioGRID) [PMID 25567906, 35271311]; LAMTOR2 (IntAct/DIP/BioGRID) [PMID 25567906, 35271311]; LAMTOR3 (BioGRID) [PMID 35271311]; LAMTOR4 (DIP) [PMID 25567906]; LAMTOR5 (DIP/BioGRID) [PMID 25567906, 35271311]; LAPTM5 (BioGRID) [PMID 22733818]; LBR (IntAct/BioGRID) [PMID 29568061]; LEMD3 (IntAct/BioGRID) [PMID 28514442, 29568061, 33961781, 34079125]; LGALS1 (IntAct/BioGRID) [PMID 28514442, 33961781]; LGALS3 (BioGRID) [PMID 24619419, 30404831].
LAMP1 interacts with LGALS8 (BioGRID) [PMID 34225486]; LGALS9 (BioGRID) [PMID 31995728]; LIN7C (IntAct/BioGRID) [PMID 29568061]; LLGL1 (IntAct/BioGRID) [PMID 29568061, 34079125]; LMAN1 (IntAct/BioGRID) [PMID 29568061, 34079125]; LMF2 (BioGRID) [PMID 34079125]; LNPEP (IntAct/BioGRID) [PMID 29568061]; LRBA (IntAct/BioGRID) [PMID 29568061, 34079125]; LRRC59 (IntAct/BioGRID) [PMID 29568061, 34079125]; LRRC8A (BioGRID) [PMID 34079125]; LSR (IntAct/BioGRID) [PMID 29568061, 34079125]; LYN (BioGRID) [PMID 34079125]; MACF1 (BioGRID) [PMID 34079125]; MAP1LC3A (BioGRID) [PMID 30207627]; MAP1LC3B (BioGRID) [PMID 29048433, 34943907]; MAP4K4 (BioGRID) [PMID 34079125]; MAPT (IntAct) [PMID 35063084]; MARCKS (BioGRID) [PMID 34079125]; MARCKSL1 (IntAct/BioGRID) [PMID 29568061, 34079125]; MARK2 (IntAct/BioGRID) [PMID 29568061, 34079125]; MARK3 (IntAct/BioGRID) [PMID 29568061, 34079125]; MARVELD2 (BioGRID) [PMID 34079125]; MAX (BIND) [PMID 12808131]; MBOAT7 (IntAct/BioGRID) [PMID 29568061]; MBP (BioGRID) [PMID 31184779].
LAMP1 interacts with MCAM (IntAct/BioGRID) [PMID 29568061, 34079125]; MECR (BioGRID) [PMID 35271311]; MET (IntAct/BioGRID) [PMID 29568061]; METTL14 (BioGRID) [PMID 36597993]; MIOS (BioGRID) [PMID 28199306]; MPP7 (IntAct/BioGRID) [PMID 29568061, 34079125]; MPZL1 (BioGRID) [PMID 34079125]; MRPL16 (BioGRID) [PMID 34079125]; MRPS31 (BioGRID) [PMID 34079125]; MTDH (IntAct/BioGRID) [PMID 29568061]; MTMR1 (BioGRID) [PMID 34079125]; MTOR (BioGRID) [PMID 28199306]; MYC (BIND) [PMID 12808131]; MYH14 (IntAct/BioGRID) [PMID 29568061]; MYO18A (BioGRID) [PMID 34079125]; MYO5A (BioGRID) [PMID 34079125]; MYOF (IntAct/BioGRID) [PMID 29568061]; NADK2 (IntAct/BioGRID) [PMID 29568061]; NBEA (IntAct/BioGRID) [PMID 29568061]; NCKAP1 (IntAct/BioGRID) [PMID 29568061]; NCLN (BioGRID) [PMID 34079125]; NCR3LG1 (IntAct/BioGRID) [PMID 29568061]; NCSTN (IntAct) [PMID 18201567]; NDC1 (BioGRID) [PMID 34079125]; NDRG1 (IntAct/BioGRID) [PMID 29568061, 34079125].
LAMP1 interacts with NDUFA9 (BioGRID) [PMID 34079125]; NECTIN2 (IntAct/BioGRID) [PMID 29568061, 34079125]; NF2 (IntAct/BioGRID) [PMID 29568061]; NHERF1 (IntAct/BioGRID) [PMID 29568061]; NHLRC2 (BioGRID) [PMID 31594818]; NHSL3 (BioGRID) [PMID 34079125]; NIBAN2 (IntAct/BioGRID) [PMID 29568061]; NISCH (IntAct/BioGRID) [PMID 29568061, 34079125]; NOS1AP (IntAct/BioGRID) [PMID 29568061, 34079125]; NOTCH1 (BioGRID) [PMID 24662486, 29440432, 34079125]; NOTCH2 (IntAct/BioGRID) [PMID 29568061, 34079125]; NPC1 (BioGRID) [PMID 35271311]; NPRL2 (IntAct/BioGRID) [PMID 28199306, 28199315]; NPRL3 (IntAct/BioGRID) [PMID 28199306, 28199315]; NSF (IntAct/BioGRID) [PMID 29568061]; NTRK3 (IntAct/BioGRID) [PMID 35384245]; NUMB (IntAct/BioGRID) [PMID 29568061, 34079125]; NUP205 (IntAct/BioGRID) [PMID 29568061, 34079125]; NUP210 (IntAct/BioGRID) [PMID 29568061]; OBSL1 (BioGRID) [PMID 34079125]; OCLN (IntAct/BioGRID) [PMID 29568061, 34079125]; ORC4 (IntAct/BioGRID) [PMID 28514442]; OSBPL11 (BioGRID) [PMID 34079125]; OSBPL8 (IntAct/BioGRID) [PMID 29568061, 34079125]; OSBPL9 (IntAct/BioGRID) [PMID 29568061, 34079125].
LAMP1 interacts with OSGEP (BioGRID) [PMID 22863883]; PACSIN2 (IntAct/BioGRID) [PMID 29568061, 34079125]; PADI1 (BioGRID) [PMID 29568061]; PAK4 (IntAct/BioGRID) [PMID 29568061, 34079125]; PALM2AKAP2 (BioGRID) [PMID 34079125]; PARD6B (BioGRID) [PMID 34079125]; PARS2 (BioGRID) [PMID 35271311]; PCDH7 (BioGRID) [PMID 34079125]; PDIA4 (IntAct/BioGRID) [PMID 29568061]; PDXDC1 (IntAct/BioGRID) [PMID 29568061, 34079125]; PDZD8 (IntAct/BioGRID) [PMID 29568061, 34079125]; PEAK1 (IntAct/BioGRID) [PMID 29568061, 34079125]; PGRMC1 (IntAct/BioGRID) [PMID 29568061]; PGRMC2 (IntAct/BioGRID) [PMID 29568061, 34079125]; PHACTR4 (IntAct/BioGRID) [PMID 29568061, 34079125]; PHKA2 (BioGRID) [PMID 35271311]; PI4K2A (BioGRID) [PMID 35271311]; PIK3CA (BioGRID) [PMID 34079125]; PIK3CB (BioGRID) [PMID 34079125]; PIK3R1 (IntAct/BioGRID) [PMID 29568061, 34079125]; PIK3R2 (IntAct/BioGRID) [PMID 29568061, 34079125]; PIK3R3 (IntAct/BioGRID) [PMID 29568061, 34079125]; PIP4K2A (BioGRID) [PMID 34079125]; PIP4P1 (BioGRID) [PMID 35271311]; PIP5K1A (BioGRID) [PMID 34079125].
LAMP1 interacts with PIPSL (IntAct/BioGRID) [PMID 29568061]; PKN2 (IntAct/BioGRID) [PMID 29568061]; PKP2 (IntAct/BioGRID) [PMID 29568061, 34079125]; PKP4 (BioGRID) [PMID 34079125]; PLAA (IntAct/BioGRID) [PMID 28514442, 33961781]; PLCB1 (IntAct/BioGRID) [PMID 29568061, 34079125]; PLCB3 (IntAct/BioGRID) [PMID 29568061]; PLD1 (BioGRID) [PMID 34079125]; PLD3 (BioGRID) [PMID 34079125]; PLEKHA1 (IntAct/BioGRID) [PMID 29568061, 34079125]; PLEKHA5 (BioGRID) [PMID 34079125]; PLEKHM1 (IntAct/BioGRID) [PMID 33452816]; PLP1 (BioGRID) [PMID 31184779]; PLPP3 (BioGRID) [PMID 34079125]; PPFIA1 (BioGRID) [PMID 34079125]; PPFIBP1 (IntAct/BioGRID) [PMID 29568061, 34079125]; PPFIBP2 (IntAct/BioGRID) [PMID 29568061]; PPP1R9A (BioGRID) [PMID 34079125]; PRKAR2A (IntAct/BioGRID) [PMID 29568061, 34079125]; PRKCD (BioGRID) [PMID 34079125]; PRKCI (BioGRID) [PMID 34079125]; PRKRA (BioGRID) [PMID 35271311]; PROM1 (BioGRID) [PMID 29760280]; PSD3 (BioGRID) [PMID 34079125]; PTDSS1 (BioGRID) [PMID 34079125].
LAMP1 interacts with PTK7 (IntAct/BioGRID) [PMID 29568061]; PTP4A1 (BioGRID) [PMID 22939629]; PTP4A2 (BioGRID) [PMID 36300783]; PTPN1 (IntAct/BioGRID) [PMID 29568061, 34079125]; PTPN13 (IntAct/BioGRID) [PMID 29568061, 34079125]; PTPRG (BioGRID) [PMID 34079125]; PTTG1IP (BioGRID) [PMID 35271311]; PVR (IntAct/BioGRID) [PMID 29568061]; PYCARD (IntAct) [PMID 22286270]; RAB10 (IntAct/BioGRID) [PMID 29568061]; RAB11A (BioGRID) [PMID 35271311]; RAB11FIP1 (IntAct/BioGRID) [PMID 29568061]; RAB13 (IntAct/BioGRID) [PMID 29568061]; RAB14 (BioGRID) [PMID 35271311]; RAB1A (IntAct/BioGRID) [PMID 29568061, 34079125]; RAB1B (BioGRID) [PMID 35271311]; RAB21 (BioGRID) [PMID 35271311]; RAB23 (BioGRID) [PMID 34079125]; RAB2A (BioGRID) [PMID 35271311]; RAB34 (BioGRID) [PMID 34079125]; RAB3B (BioGRID) [PMID 34079125]; RAB4A (IntAct/BioGRID) [PMID 28514442, 33961781]; RAB6A (BioGRID) [PMID 34079125]; RAB7A (BioGRID) [PMID 34079125, 35271311]; RABL3 (IntAct/BioGRID) [PMID 29568061, 34079125].
LAMP1 interacts with RAF1 (BioGRID) [PMID 36244648]; RAI14 (IntAct/BioGRID) [PMID 29568061]; RALGAPA1 (IntAct/BioGRID) [PMID 29568061, 34079125]; RALGAPA2 (IntAct/BioGRID) [PMID 29568061, 34079125]; RALGAPB (IntAct/BioGRID) [PMID 29568061, 34079125]; RARS1 (IntAct/BioGRID) [PMID 28514442, 33961781]; RASAL2 (BioGRID) [PMID 34079125]; RELCH (BioGRID) [PMID 34079125]; RELL1 (IntAct/BioGRID) [PMID 29568061, 34079125]; RER1 (BioGRID) [PMID 34079125]; RETSAT (BioGRID) [PMID 35271311]; RFTN1 (IntAct/BioGRID) [PMID 29568061]; RHOC (IntAct/BioGRID) [PMID 29568061]; RICTOR (IntAct/BioGRID) [PMID 29568061, 34079125]; RIPK3 (BioGRID) [PMID 30185776]; RNF149 (IntAct/BioGRID) [PMID 29568061]; RNF167 (BioGRID) [PMID 35271311]; RNF4 (BioGRID) [PMID 29180619]; ROCK1 (IntAct/BioGRID) [PMID 29568061, 34079125]; ROCK2 (IntAct/BioGRID) [PMID 29568061, 34079125]; RPL39 (IntAct/BioGRID) [PMID 29568061]; RPN1 (IntAct/BioGRID) [PMID 29568061]; RPN2 (IntAct/BioGRID) [PMID 29568061]; RPS27A (BioGRID) [PMID 34079125]; RPTOR (BioGRID) [PMID 28199306].
LAMP1 interacts with RRAGB (IntAct) [PMID 23394946]; SAR1B (BioGRID) [PMID 34079125]; SBF1 (IntAct/BioGRID) [PMID 29568061, 34079125]; SCAMP1 (IntAct/BioGRID) [PMID 29568061, 34079125]; SCAMP3 (BioGRID) [PMID 35271311]; SCARB1 (BioGRID) [PMID 34079125]; SCARB2 (BioGRID) [PMID 35271311]; SCFD1 (IntAct/BioGRID) [PMID 29568061, 34079125]; SCRIB (IntAct/BioGRID) [PMID 29568061]; SDAD1 (BioGRID) [PMID 22939629]; SDF2L1 (IntAct/BioGRID) [PMID 29568061]; SEC11A (IntAct/BioGRID) [PMID 29568061]; SEC13 (BioGRID) [PMID 28199306]; SEC16A (IntAct/BioGRID) [PMID 29568061]; SEC22B (IntAct/BioGRID) [PMID 29568061, 34079125]; SEC24A (IntAct/BioGRID) [PMID 29568061]; SEC24B (IntAct/BioGRID) [PMID 29568061]; SEC63 (IntAct/BioGRID) [PMID 29568061]; SEH1L (BioGRID) [PMID 28199306]; SEPTIN6 (BioGRID) [PMID 34079125]; SEPTIN8 (BioGRID) [PMID 34079125]; SHB (BioGRID) [PMID 34079125]; SHISA2 (BioGRID) [PMID 34079125]; SHKBP1 (BioGRID) [PMID 35271311]; SLC12A2 (IntAct/BioGRID) [PMID 29568061, 34079125].
LAMP1 interacts with SLC12A7 (BioGRID) [PMID 34079125]; SLC16A1 (IntAct/BioGRID) [PMID 29568061]; SLC16A10 (BioGRID) [PMID 34079125]; SLC18B1 (BioGRID) [PMID 35271311]; SLC19A1 (IntAct/BioGRID) [PMID 29568061, 34079125]; SLC1A3 (BioGRID) [PMID 34079125]; SLC1A5 (IntAct/BioGRID) [PMID 29568061, 34079125]; SLC20A2 (IntAct/BioGRID) [PMID 29568061, 34079125]; SLC22A5 (BioGRID) [PMID 34079125]; SLC26A2 (BioGRID) [PMID 34079125]; SLC29A1 (IntAct/BioGRID) [PMID 29568061, 34079125]; SLC2A1 (BioGRID) [PMID 34079125]; SLC2A8 (BioGRID) [PMID 35271311]; SLC30A1 (IntAct/BioGRID) [PMID 29568061, 34079125]; SLC30A4 (BioGRID) [PMID 34079125]; SLC30A5 (BioGRID) [PMID 34079125]; SLC30A6 (BioGRID) [PMID 34079125]; SLC33A1 (BioGRID) [PMID 34079125]; SLC35F6 (BioGRID) [PMID 35271311]; SLC38A1 (IntAct/BioGRID) [PMID 29568061, 34079125]; SLC38A2 (IntAct/BioGRID) [PMID 29568061, 34079125]; SLC38A7 (IntAct/BioGRID) [PMID 28514442, 33961781]; SLC38A9 (DIP) [PMID 25567906]; SLC39A10 (BioGRID) [PMID 34079125]; SLC39A14 (IntAct/BioGRID) [PMID 29568061, 34079125].
LAMP1 interacts with SLC39A6 (BioGRID) [PMID 34079125]; SLC3A2 (IntAct/BioGRID) [PMID 29568061, 34079125]; SLC48A1 (IntAct/BioGRID) [PMID 32296183]; SLC4A2 (BioGRID) [PMID 34079125]; SLC4A7 (IntAct/BioGRID) [PMID 29568061, 34079125]; SLC5A3 (BioGRID) [PMID 34079125]; SLC6A15 (IntAct/BioGRID) [PMID 29568061, 34079125]; SLC6A8 (BioGRID) [PMID 34079125]; SLC7A11 (BioGRID) [PMID 34079125]; SLC7A2 (BioGRID) [PMID 34079125]; SLC7A5 (IntAct/BioGRID) [PMID 29568061, 34079125]; SLCO4A1 (BioGRID) [PMID 34079125]; SLX9 (IntAct/BioGRID) [PMID 28514442]; SMPD4 (BioGRID) [PMID 34079125]; SNAP23 (IntAct/BioGRID) [PMID 29568061, 34079125]; SNAP29 (IntAct/BioGRID) [PMID 29568061, 34079125, 35271311]; SNAP47 (BioGRID) [PMID 34079125]; SNX1 (IntAct/BioGRID) [PMID 29568061]; SNX3 (IntAct/BioGRID) [PMID 29568061, 34079125]; SNX5 (IntAct/BioGRID) [PMID 29568061, 34079125]; SNX6 (IntAct/BioGRID) [PMID 29568061, 34079125]; SOAT1 (BioGRID) [PMID 34079125]; SOD1 (IntAct) [PMID 29128334]; SPCS2 (IntAct/BioGRID) [PMID 29568061]; SPCS3 (IntAct/BioGRID) [PMID 29568061].
LAMP1 interacts with SPPL2B (BioGRID) [PMID 33961781]; SPRY4 (IntAct/BioGRID) [PMID 29568061, 34079125]; SPTAN1 (BioGRID) [PMID 34079125]; SPTBN1 (BioGRID) [PMID 34079125]; SPTBN2 (BioGRID) [PMID 34079125]; SRC (BioGRID) [PMID 34079125]; SRPRA (IntAct/BioGRID) [PMID 29568061, 34079125]; SRPRB (IntAct/BioGRID) [PMID 29568061]; STAM2 (IntAct/BioGRID) [PMID 29568061]; STARD3 (BioGRID) [PMID 35271311]; STBD1 (IntAct/BioGRID) [PMID 29568061]; STEAP3 (IntAct/BioGRID) [PMID 29568061, 34079125]; STIM1 (IntAct/BioGRID) [PMID 29568061, 34079125]; STK10 (IntAct/BioGRID) [PMID 29568061, 34079125]; STK17B (IntAct/BioGRID) [PMID 28514442, 33961781]; STOM (BioGRID) [PMID 34079125]; STT3A (IntAct/BioGRID) [PMID 29568061]; STT3B (IntAct/BioGRID) [PMID 29568061, 34079125]; STX12 (IntAct/BioGRID) [PMID 29568061, 34079125, 35271311]; STX16 (IntAct/BioGRID) [PMID 29568061]; STX18 (BioGRID) [PMID 34079125]; STX5 (IntAct/BioGRID) [PMID 29568061, 34079125]; STX6 (BioGRID) [PMID 34079125]; STX7 (IntAct/BioGRID) [PMID 29568061, 34079125, 35271311]; STX8 (BioGRID) [PMID 35271311].
LAMP1 interacts with SURF6 (IntAct/BioGRID) [PMID 29568061]; SVIP (BioGRID) [PMID 21909394]; SZT2 (IntAct/BioGRID) [PMID 28199306, 28199315]; TBC1D10B (BioGRID) [PMID 34079125]; TBC1D22B (IntAct/BioGRID) [PMID 29568061, 34079125]; TECR (IntAct/BioGRID) [PMID 29568061]; TENM2 (IntAct/BioGRID) [PMID 29568061]; TENM3 (IntAct/BioGRID) [PMID 29568061]; TEX101 (IntAct/BioGRID) [PMID 30097533]; TFRC (IntAct/BioGRID) [PMID 29568061, 34079125, 35271311]; TGFBR1 (IntAct/BioGRID) [PMID 29568061]; TGOLN2 (BioGRID) [PMID 35696571]; TIAM1 (BioGRID) [PMID 34079125]; TJAP1 (IntAct/BioGRID) [PMID 29568061]; TM9SF4 (BioGRID) [PMID 22939629]; TMEM106B (IntAct/BioGRID) [PMID 29568061, 33545068]; TMEM184C (BioGRID) [PMID 35271311]; TMEM192 (BioGRID) [PMID 33545068, 35271311]; TMEM199 (IntAct/BioGRID) [PMID 29568061, 34079125]; TMEM209 (IntAct/BioGRID) [PMID 29568061, 34079125]; TMEM237 (BioGRID) [PMID 34079125]; TMEM51 (BioGRID) [PMID 34079125]; TMEM87A (IntAct/BioGRID) [PMID 29568061, 34079125]; TMPO (IntAct/BioGRID) [PMID 29568061, 34079125]; TMPRSS11B (BioGRID) [PMID 34709727].
LAMP1 interacts with TMPRSS2 (BioGRID) [PMID 34709727]; TMPRSS4 (BioGRID) [PMID 34709727]; TMX1 (IntAct/BioGRID) [PMID 29568061, 34079125]; TNFAIP3 (BioGRID) [PMID 18329387]; TNFRSF10B (BioGRID) [PMID 34079125]; TNIK (IntAct/BioGRID) [PMID 29568061, 34079125]; TNKS1BP1 (BioGRID) [PMID 34079125]; TOR1AIP1 (IntAct/BioGRID) [PMID 29568061, 34079125]; TP53 (BioGRID) [PMID 32807901]; TPD52L2 (BioGRID) [PMID 34079125]; TRAPPC11 (IntAct/BioGRID) [PMID 29568061]; TRAPPC12 (IntAct/BioGRID) [PMID 29568061]; TRAPPC13 (IntAct/BioGRID) [PMID 29568061]; TRAPPC3 (IntAct/BioGRID) [PMID 29568061]; TRAPPC5 (IntAct/BioGRID) [PMID 29568061]; TRAPPC8 (IntAct/BioGRID) [PMID 29568061]; TRIM11 (BioGRID) [PMID 34767673]; TRIM13 (IntAct/BioGRID) [PMID 29568061]; TRIM67 (BioGRID) [PMID 36215168]; TRIO (BioGRID) [PMID 34079125]; TRIOBP (IntAct/BioGRID) [PMID 29568061]; TRIP11 (IntAct/BioGRID) [PMID 29568061, 34079125]; TRPM7 (IntAct/BioGRID) [PMID 29568061, 34079125]; TULP3 (IntAct/BioGRID) [PMID 29568061, 34079125]; TYRO3 (IntAct/BioGRID) [PMID 35384245].
LAMP1 interacts with UBA52 (BioGRID) [PMID 34079125]; UBB (BioGRID) [PMID 34079125]; UBC (BioGRID) [PMID 34079125]; UBIAD1 (IntAct/BioGRID) [PMID 29568061, 34079125]; UBL4A (BioGRID) [PMID 23246001]; UBQLN2 (BioGRID) [PMID 30442662]; UBR4 (BioGRID) [PMID 34079125]; UBXN4 (BioGRID) [PMID 34079125]; UBXN8 (BioGRID) [PMID 34079125]; UNC5B (IntAct/BioGRID) [PMID 29568061, 34079125]; USP32 (IntAct/BioGRID) [PMID 29568061]; USP6NL (BioGRID) [PMID 34079125]; VAMP2 (IntAct/BioGRID) [PMID 29568061, 34079125]; VAMP3 (IntAct/BioGRID) [PMID 29568061, 34079125, 35271311]; VAMP4 (BioGRID) [PMID 34079125]; VAMP7 (BioGRID) [PMID 34079125, 35271311]; VAMP8 (BioGRID) [PMID 34079125]; VANGL1 (IntAct/BioGRID) [PMID 29568061, 34079125]; VANGL2 (BioGRID) [PMID 34079125]; VAPA (IntAct/BioGRID) [PMID 29568061, 34079125]; VAPB (IntAct/BioGRID) [PMID 29568061]; VAT1 (IntAct/BioGRID) [PMID 29568061, 34079125]; VCP (BioGRID) [PMID 29941173]; VEZT (IntAct/BioGRID) [PMID 29568061, 34079125]; VIPAS39 (BioGRID) [PMID 34079125].
LAMP1 interacts with VIRMA (BioGRID) [PMID 29507755]; VPS33B (IntAct/BioGRID) [PMID 29568061]; VPS35 (BioGRID) [PMID 29893854]; VPS45 (IntAct/BioGRID) [PMID 29568061, 34079125]; VPS51 (IntAct/BioGRID) [PMID 29568061]; VRK2 (IntAct/BioGRID) [PMID 29568061, 34079125]; VSTM1 (IntAct/BioGRID) [PMID 32296183]; VTI1B (BioGRID) [PMID 35271311]; WDR11 (BioGRID) [PMID 34079125]; WDR20 (BioGRID) [PMID 34079125]; WDR24 (IntAct/BioGRID) [PMID 28199306, 28199315]; WDR41 (IntAct/BioGRID) [PMID 29568061]; WDR59 (IntAct/BioGRID) [PMID 28199306, 28199315]; WDR6 (IntAct/BioGRID) [PMID 29568061, 34079125]; WWOX (BioGRID) [PMID 34079125]; XPR1 (BioGRID) [PMID 34079125]; YES1 (IntAct/BioGRID) [PMID 29568061, 34079125]; YKT6 (IntAct/BioGRID) [PMID 29568061, 34079125]; YWHAH (BioGRID) [PMID 34079125]; ZC3HAV1 (IntAct/BioGRID) [PMID 29568061, 34079125]; ZDHHC20 (BioGRID) [PMID 34079125]; ZDHHC5 (IntAct/BioGRID) [PMID 29568061, 34079125]; ZFPL1 (IntAct/BioGRID) [PMID 26344197, 29568061]; ZFYVE16 (IntAct/BioGRID) [PMID 29568061]; ZFYVE9 (BioGRID) [PMID 34079125].
LAMP1 interacts with ZNF598 (BioGRID) [PMID 28685749]; ZRANB1 (BioGRID) [PMID 35944360].